Organism: Nakaseomyces glabratus CBS 138
Source: Gene Ontology annotations
Aspect: molecular function
Evidence codes: IEA electronic annotation

Genes annotated directly (1):
- CAGL0K08932g: enables, IEA

GO term: single-strand break-containing DNA binding
Binding to damaged DNA containing single-strand breaks (SSBs).
Identifier: GO:1990165
Synonyms: single-strand break-containing damaged DNA binding; SSB-containing DNA binding
Parent terms: is a damaged DNA binding
